Gene list: negative regulation of dauer larval development (GO:0061067)
Species: Caenorhabditis elegans
Database: WormEnrichr library GO Biological Process AutoRIF Predicted zscore
Set type: genes predicted for the term from their co-expression with genes already linked to it

Genes (200):
cca-1, exp-2, snt-4, aex-3, ncx-2, unc-103, gpcp-1, ras-1, pitp-1, rga-6, pqn-18, F46G10.2, ZC455.1, dgk-5, ccb-1, ptl-1, sol-1, kin-29, gar-2, bam-2, clh-2, rgs-6, bug-1, kin-2, ilcr-1,
egl-19, myo-6, saeg-1, nrx-1, unc-80, unc-2, slo-2, hlh-11, ceh-18, ncx-4, nep-11, lgc-50, abts-3, H10E21.5, hlh-30, tax-6, nhr-40, fbxl-1, pde-3, unc-10, sipa-1, sad-1, lev-10, nep-26, mef-2,
snt-1, spv-1, lin-14, Y15E3A.4, mca-2, trk-1, ZC581.9, gbb-1, Y73F8A.5, kin-36, jnk-1, C26D10.6, unc-1, ptp-3, ckk-1, ckr-2, let-756, maf-1, hda-4, che-12, gfrl-1, unc-96, mgl-2, C14A4.12, kcc-2,
nhr-100, T12A7.2, egl-15, daf-5, unc-9, unc-36, mfsd-6, F21D12.3, lin-59, dyc-1, mec-1, atgp-1, ZC190.4, pqn-25, K05F1.6, F32B5.7, rpy-1, ace-2, klu-1, aat-5, acy-1, Y47A7.2, kcnl-1, dop-2, egl-8,
pde-4, nhr-19, lin-2, dep-1, klp-4, dmsr-8, nhr-120, pef-1, nlg-1, K02A6.3, rig-3, rbf-1, T28D6.4, nhr-1, nac-3, dop-5, jph-1, F28E10.1, lgc-39, nep-21, unc-73, plc-1, flp-19, K03A11.5, Y42A5A.1,
egl-10, slo-1, pghm-1, DH11.5, dgk-1, lim-9, M02E1.1, olrn-1, unc-43, pdfr-1, pde-1, mpz-1, egl-44, F10E7.9, atln-2, inx-1, dlk-1, sem-4, dmsr-1, unc-7, qui-1, tni-4, unc-79, clip-1, F28C1.3,
W06H8.6, arcp-1, tag-180, tpa-1, Y9C2UA.1, unc-14, ist-1, soc-2, unc-13, nhr-88, T23F2.2, cdk-14, ptp-1, rga-5, unc-104, ZK265.7, unc-49, hif-1, marc-5, kin-1, flp-18, xbx-5, tmc-1, T01E8.1, tom-1,
nfki-1, shl-1, syd-1, amt-3, nlp-14, nssp-70, gar-3, mrp-1, gsa-1, camt-1, F32B5.6, cpna-5, unc-77, avr-14, T13H5.1, acy-3, Y34B4A.4, K09A9.6, F07H5.4, seb-3, F54E4.3, twk-8, frm-3, unc-41, W05F2.7
